Gene list: tripartite
Species: Homo sapiens
Database: Harmonizome dataset GeneRIF Biological Term Annotations
Set type: biological term
Association: gene-biological term associations from literature-supported statements describing functions of genes
Measurement: association by literature curation

Genes (41):
BBC3 CAST CCNT1 CCNT2 CFH CIITA CREB1 CTNNB1 ESR2 FERMT2 HEXIM1 HEXIM2 IRF7 KCNMB1 KPNA2 LIN7A LIN7C LRRC4C MDM2 MLPH MPP7 NDC80 NTNG1 PALS1 PML
PRKG1 PTPRF RIGI SIAH2 SKIL TBXA2R TCF7L2 TP53 TRIM21 TRIM22 TRIM25 TRIM33 TRIM39-RPP21 TRIM5 TRIM8 USP15
